# SIN3B-21632747-MESC-MOUSE (part 1 of 2)

Organism: Mus musculus (genes given as human orthologs)
Source: Harmonizome dataset ChEA Transcription Factor Binding Site Profiles
Set type: transcription factor binding site profile
Association: gene-transcription factor binding site profile associations from low-throughput or high-throughput transcription factor functional studies
Measurement: association by data aggregation

Genes (4020):
A3GALT2, AACS, AAGAB, AAR2, AARS1, AARS2, ABCA3, ABCB10, ABCC10, ABCC12, ABCD4, ABCG1, ABHD11, ABHD12B, ABHD13, ABHD17C, ABHD4, ABHD5, ABI2, ACADSB, ACAP3, ACBD3, ACBD6, ACBD7, ACIN1,
ACKR3, ACKR5, ACO2, ACOX1, ACOX3, ACP4, ACP7, ACR, ACSBG2, ACSF3, ACSL6, ACTA1, ACTB, ACTG1, ACTL6B, ACTR3, ACTR3B, ACTRT3, ACVR2B, ACVRL1, ACYP2, ADAM12, ADAM29, ADAM32, ADAM8,
ADAMTS14, ADAMTS16, ADAMTS4, ADAMTS8, ADAMTSL1, ADAMTSL4, ADAMTSL5, ADAR, ADCK1, ADCK2, ADCYAP1, ADGRA1, ADGRB1, ADGRB2, ADGRD1, ADGRE5, ADGRF1, ADGRG3, ADGRG5, ADGRL1, ADGRL2, ADGRL3, ADH5, ADIPOR1, ADK,
ADM, ADM2, ADO, ADPGK, ADRA2A, ADRA2C, ADSL, AEBP2, AFAP1L1, AFAP1L2, AFF1, AFG1L, AFG2A, AFG3L1P, AGBL3, AGBL4, AGGF1, AGK, AGO4, AGPAT5, AGPS, AGRP, AGTPBP1, AGXT, AHCY,
AHCYL1, AHDC1, AHI1, AHRR, AIPL1, AIRN, AJAP1, AK1, AK7, AK8, AKAIN1, AKAP10, AKAP13, AKAP19, AKIP1, AKIRIN1, AKT1S1, AKTIP, ALB, ALDH3A1, ALDH9A1, ALDOA, ALDOC, ALG3, ALK,
ALKBH7, ALMS1, ALOX12, ALOX5AP, ALPL, ALS2CL, AMBRA1, AMER2, AMER3, AMPD1, AMPD3, ANAPC10, ANAPC11, ANAPC13, ANAPC16, ANAPC2, ANAPC7, ANGEL2, ANGPT4, ANGPTL6, ANGPTL7, ANK1, ANK2, ANK3, ANKAR,
ANKEF1, ANKHD1, ANKLE2, ANKRA2, ANKRD13C, ANKRD24, ANKRD28, ANKRD34A, ANKRD34C, ANKRD35, ANKRD37, ANKRD49, ANKRD53, ANKRD63, ANKS1A, ANKS1B, ANKS3, ANKS6, ANO6, ANXA10, ANXA11, ANXA4, ANXA6, ANXA7, AOC3,
AOPEP, AP1AR, AP1G1, AP1M1, AP1S1, AP2B1, AP2M1, AP2S1, AP3B1, AP3B2, AP3M2, AP3S1, AP4E1, AP4M1, AP5S1, AP5Z1, APEX1, API5, APLP1, APOC2, APOH, APOO, APRT, AQP11, AQP3,
ARAP2, ARAP3, ARB2A, ARC, ARF4, ARF6, ARFGAP1, ARHGAP1, ARHGAP11A, ARHGAP21, ARHGAP24, ARHGAP27, ARHGAP35, ARHGAP39, ARHGAP5, ARHGAP9, ARHGDIA, ARHGEF1, ARHGEF10L, ARHGEF19, ARHGEF26, ARHGEF7, ARID1A, ARID5B, ARIH2,
ARL2, ARL3, ARL4A, ARL4C, ARL8B, ARMC10, ARMC12, ARMC3, ARMC9, ARMH3, ARMH4, ARPC1A, ARPC2, ARPC5L, ARRB1, ARRDC3, ARV1, ASB8, ASCC1, ASCC3, ASCL1, ASCL2, ASCL4, ASF1B, ASGR1,
ASH1L, ASIC1, ASIC2, ASNS, ASPM, ASPNAT, ASPSCR1, ASRGL1, ASTE1, ATAT1, ATF2, ATF4, ATF7IP, ATG2A, ATG4C, ATG4D, ATG7, ATG9B, ATL1, ATL3, ATN1, ATOH1, ATOSB, ATP1A1, ATP23,
ATP2A3, ATP2B2, ATP4A, ATP5F1C, ATP5IF1, ATP5MC3, ATP5MG, ATP6V0C, ATP6V1E2, ATP6V1G1, ATP6V1H, ATP8B1, ATXN1, ATXN2L, AUNIP, AUTS2, AVL9, AZIN2, B3GALNT2, B3GLCT, B3GNT2, B3GNT6, B3GNT7, B3GNT9, B4GALNT2,
B4GALNT4, B9D1, BABAM1, BABAM2, BACE1, BACE2, BAD, BAG3, BAIAP2L1, BANF2, BANP, BAP1, BARHL1, BARX2, BASP1, BAX, BAZ1B, BAZ2A, BBC3, BBOF1, BBS2, BBS4, BBS5, BCAM, BCAN,
BCAP29, BCAS1, BCAS2, BCKDHB, BCKDK, BCL11B, BCL2L11, BCL7C, BCS1L, BDNF, BEGAIN, BEND3, BEST2, BET1, BFAR, BFSP1, BHLHE23, BHLHE40, BICDL1, BICRA, BIK, BIN1, BIRC6, BKGD, BLOC1S1,
BLOC1S2, BLOC1S4, BLTP3B, BMAL1, BMF, BMP7, BMPR1B, BOD1, BOD1L1, BPIFA3, BPIFC, BRAT1, BRCA2, BRD9, BRINP2, BRME1, BRMS1, BRSK1, BRSK2, BSDC1, BSPRY, BST2, BSX, BTAF1, BTBD1,
BTRC, C10orf53, C11orf52, C11orf86, C11orf87, C12orf43, C12orf56, C12orf60, C14orf39, C14orf93, C16orf54, C16orf78, C16orf86, C16orf89, C17orf100, C17orf75, C18orf54, C19orf44, C19orf47, C19orf53, C19orf81, C1D, C1orf174, C1orf35, C1orf54,
C1orf87, C1orf94, C1QA, C1QL2, C1RL, C2CD2L, C2CD3, C2CD4B, C2orf42, C2orf81, C4orf33, C4orf36, C5orf15, C6orf118, C6orf120, C6orf163, C6orf89, C7orf25, C7orf57, C8orf33, C8orf58, C8orf82, C9orf43, C9orf50, CA4,
CABCOCO1, CABP1, CABP7, CACFD1, CACHD1, CACNA1A, CACNA1E, CACNA1H, CACNA1I, CACNA2D4, CACNB3, CACNG1, CACNG2, CACNG3, CACTIN, CACUL1, CADM3, CADPS, CALB1, CALCOCO1, CALM1, CALM2, CALR, CALY, CAMK2N1,
CAMK2N2, CAMKK1, CAMKMT, CAMLG, CAMTA1, CANT1, CAPN10, CAPN11, CAPN7, CAPRIN1, CAPS2, CARF, CARMIL1, CARMIL2, CARNS1, CARS1, CARTPT, CASP6, CASP9, CASS4, CASTOR1, CASZ1, CATSPERD, CATSPERG, CATSPERH,
CATSPERZ, CAVIN1, CBARP, CBLN4, CBR1, CBR4, CBX2, CBX4, CBX5, CBX8, CBY1, CC2D1A, CC2D1B, CCDC112, CCDC124, CCDC126, CCDC13, CCDC134, CCDC137, CCDC141, CCDC150, CCDC158, CCDC167, CCDC174, CCDC180,
CCDC183, CCDC184, CCDC191, CCDC25, CCDC28B, CCDC30, CCDC33, CCDC34, CCDC39, CCDC40, CCDC57, CCDC59, CCDC8, CCDC85A, CCDC86, CCDC87, CCDC88A, CCDC89, CCDC90B, CCDC91, CCER2, CCIN, CCL17, CCL2, CCL26,
CCNB1, CCNC, CCND2, CCNE1, CCNG2, CCNK, CCNL1, CCNL2, CCNO, CCNQP1, CCNT2, CCP110, CCPG1, CCR10, CCR4, CCR7, CCSAP, CCT4, CCT7, CD109, CD2, CD300LF, CD320, CD3G, CD40,
CD53, CD55, CD83, CDC123, CDC16, CDC25A, CDC34, CDC37, CDC42EP1, CDC42SE1, CDC7, CDCA3, CDCA5, CDCA7, CDCA7L, CDCA8, CDH1, CDH10, CDH2, CDH22, CDH3, CDH4, CDH8, CDHR2, CDK1,
CDK10, CDK11B, CDK17, CDK19, CDK20, CDK2AP2, CDK4, CDK5, CDK5R1, CDK5R2, CDK5RAP3, CDKL3, CDKL4, CDKN1A, CDKN2B, CDKN2D, CDS1, CDS2, CDT1, CDX2, CEBPA, CEBPE, CECR2, CELA3A, CELF3,
CELF4, CELF5, CELF6, CELSR2, CELSR3, CENPB, CENPK, CENPN, CENPO, CENPS, CENPV, CENPW, CEP126, CEP135, CEP162, CEP170, CEP19, CEP290, CEP295NL, CEP41, CEP70, CEP78, CEP89, CEP95, CERCAM,
CERS1, CERT1, CFAP126, CFAP144P1, CFAP161, CFAP184, CFAP20DC, CFAP263, CFAP299, CFAP300, CFAP36, CFAP418, CFAP44, CFAP45, CFAP53, CFAP58, CFAP74, CFAP77, CFAP97, CFAP97D1, CFI, CFP, CGA, CGN, CHAF1A,
CHCHD1, CHCHD10, CHCHD3, CHCHD7, CHD8, CHD9, CHGA, CHGB, CHL1, CHMP6, CHMP7, CHN2, CHP1, CHPF2, CHRAC1, CHRD, CHRM1, CHRM2, CHRNA10, CHRNB4, CHST1, CHST2, CHST3, CHSY1, CHUK,
CIAO2A, CIAO2B, CIAO3, CIITA, CILK1, CILP2, CIMAP1C, CIMIP5, CIPC, CIRBP, CIROZ, CISH, CITED2, CIZ1, CKB, CKS2, CLCN7, CLDN3, CLDN4, CLDN5, CLEC16A, CLIC1, CLIP1, CLIP3, CLK2,
CLK3, CLN6, CLPP, CLPTM1L, CLUH, CLVS1, CLXN, CMKLR1, CMTM8, CMTR2, CNEP1R1, CNGA3, CNGA4, CNNM1, CNNM2, CNOT10, CNOT4, CNOT9, CNPY1, CNPY2, CNPY4, CNTNAP4, CNTROB, COA4, COA7,
COBL, COG5, COG8, COL16A1, COL26A1, COL27A1, COL6A5, COL6A6, COL8A1, COLEC12, COMMD4, COMMD7, COMP, COMT, COP1, COPB2, COPE, COPS4, COPS6, COPZ1, COQ4, COQ5, COQ6, COQ8B, CORIN,
COX10, COX11, COX17, COX5B, COX6A1, COX6B2, COX6C, CPD, CPEB2, CPEB3, CPLANE2, CPLX2, CPM, CPN1, CPNE2, CPNE4, CPNE9, CPSF4L, CPT1B, CRB2, CRCP, CREBBP, CRELD2, CRH, CRHR1,
CRHR2, CRIP1, CRIP2, CRK, CRMP1, CRTAC1, CRY1, CRYBA2, CRYBG1, CRYZ, CRYZL1, CSF2RA, CSK, CSNK1A1, CSNK1G1, CSNK1G2, CSNK2A1, CSNK2A2, CSPP1, CSRNP1, CSRP1, CSRP2, CSTF1, CTBP1, CTBP2,
CTC1, CTCF, CTDNEP1, CTDP1, CTDSP1, CTDSP2, CTDSPL, CTIF, CTNNB1, CTNNBL1, CTR9, CTSA, CTSD, CTU2, CTXN2, CUEDC1, CUL4A, CUL7, CUTA, CUX2, CUZD1, CXCL12, CXCL9, CXXC1, CXXC4,
CXXC5, CYB561, CYB561A3, CYB5A, CYB5B, CYB5R2, CYB5R3, CYB5R4, CYLD, CYP24A1, CYP26C1, CYP39A1, CYP46A1, CYP4F2, CYRIA, CYRIB, D2HGDH, DAB1, DAB2IP, DACT3, DAG1, DAND5, DAO, DAP, DARS1,
DAW1, DAXX, DBF4, DBH, DBNL, DBR1, DBT, DBX2, DCAF1, DCAF13, DCAF17, DCHS1, DCLK2, DCLRE1C, DCP1A, DCP1B, DCSTAMP, DCTN2, DCTN4, DCUN1D5, DCXR, DDIT3, DDIT4, DDN, DDO,
DDOST, DDR1, DDT, DDX27, DDX31, DDX39A, DDX39B, DDX50, DDX51, DDX55, DDX6, DECR2, DEDD2, DELE1, DENND2B, DENND2C, DENND3, DENND6A, DERL1, DERL2, DERL3, DEUP1, DFFA, DGAT2, DGKG,
DGKH, DGKZ, DGLUCY, DHCR24, DHDDS, DHPS, DHRS13, DHRS7B, DHTKD1, DHX16, DHX30, DHX33, DHX35, DHX37, DHX40, DIAPH3, DIMT1, DIO3, DIPK2A, DIS3L2, DISP2, DISP3, DLEC1, DLG2, DLG4,
DLGAP1, DLGAP2, DLGAP3, DLGAP4, DLL1, DLL3, DLX1, DLX2, DLX5, DMAC2, DMRT1, DMRT3, DMRTA2, DMWD, DNAAF10, DNAAF11, DNAAF19, DNAAF4, DNAAF5, DNAAF6, DNAH10, DNAH2, DNAI1, DNAI2, DNAJA2,
DNAJA3, DNAJB11, DNAJB12, DNAJB13, DNAJB4, DNAJB5, DNAJB9, DNAJC10, DNAJC18, DNAJC22, DNAJC24, DNAJC25, DNAJC27, DNAJC30, DNAJC6, DNAL1, DNASE1L3, DNASE2, DNMT3A, DNMT3B, DNTT, DNTTIP1, DOCK8, DOCK9, DOHH,
DORIP1, DOT1L, DPCD, DPH2, DPH3, DPH6, DPP6, DPP7, DPPA3, DPY19L2, DPY30, DPYD, DPYSL4, DPYSL5, DRAXIN, DRC10, DRC2, DRC3, DRC4, DRC5, DRD1, DRD2, DRD3, DRGX, DSCC1,
DSP, DST, DTNBP1, DTWD1, DTX1, DUS1L, DUS2, DUSP1, DUSP12, DUSP18, DUSP28, DUSP5, DUSP7, DVL2, DXO, DYDC1, DYNC1I2, DYNC1LI1, DYNC2I2, DYNC2LI1, DYNLL1, DYNLL2, DYNLRB2, DYNLT2B, DYNLT4,
DYRK1A, DYRK1B, DYRK2, DYTN, E2F1, E2F2, E2F7, E2F8, EAF1, EAPP, EBF2, EBNA1BP2, ECSIT, EDN1, EDRF1, EED, EEF1A1, EEF1A2, EEF1AKMT3, EEF1B2, EEF1E1, EEF2K, EEF2KMT, EFCAB11, EFCAB6,
EFCAB7, EFCC1, EFHC1, EFL1, EFNA2, EFNA3, EFNA4, EFNB3, EFR3B, EGLN2, EGLN3, EGR3, EGR4, EHD1, EHMT1, EI24, EID2, EIF1, EIF2AK3, EIF2AK4, EIF2B2, EIF2B5, EIF2S1, EIF3B, EIF3D,
EIF3M, EIF4A3, EIF4ENIF1, EIF5A, EIF5A2, EIPR1, ELAVL1, ELAVL2, ELF2, ELFN1, ELK3, ELMO3, ELOVL6, EMC7, EML1, EMX1, EN2, ENAH, ENDOV, ENO1, ENO4, ENOX1, ENPP3, ENPP7, ENTPD4,
ENTPD7, ENTREP2, ENTREP3, ENY2, EOMES, EPB41L4A, EPG5, EPHA10, EPHA2, EPHA3, EPHA6, EPHA8, EPHB1, EPOP, EPRS1, EPSTI1, ERC2, ERCC2, ERCC6L2, ERF, ERGIC3, ERI3, ERICH4, ERLIN2, ERV3-1,
ESF1, ESM1, ESPN, ESRP2, ESRRB, ESYT2, ETFBKMT, ETFRF1, ETNK1, EVA1B, EVC2, EXD1, EXO1, EXOC3L1, EXOC4, EXOC6B, EXOC7, EXOSC4, EXOSC5, EXOSC7, EXOSC9, EXPH5, EXTL3, EYA2, EZR,
F12, FA2H, FAAP20, FABP3, FADD, FADS1, FADS6, FAF1, FAHD2A, FAM107A, FAM110A, FAM114A2, FAM120B, FAM131A, FAM149B1, FAM161A, FAM174A, FAM174C, FAM181B, FAM193B, FAM199X, FAM204A, FAM219A, FAM32A, FAM43A,
FAM53A, FAM76A, FAM78B, FANCD2, FANCI, FANCL, FANK1, FARS2, FARSA, FASTKD2, FAT1, FAU, FBLIM1, FBLL1, FBLN2, FBRSL1, FBXL14, FBXL15, FBXL16, FBXL17, FBXL18, FBXL22, FBXO15, FBXO16, FBXO2,
FBXO22, FBXO33, FBXO36, FBXO42, FBXO7, FBXO8, FBXW10, FBXW11, FBXW2, FBXW5, FBXW7, FCGR1A, FCGRT, FEM1B, FERRY3, FES, FEZF1, FEZF2, FFAR4, FGD2, FGF1, FGF11, FGF14, FGF17, FGF4,
FGF5, FGF8, FGF9, FGFR2, FGFR3, FGG, FICD, FIG4, FILIP1, FIP1L1, FIS1, FITM2, FKBP14, FKBP8, FKBPL, FLJ22184, FLNB, FLVCR2, FMN1, FMNL1, FMNL2, FMO1, FNBP1L, FNDC1, FNDC11,
FNDC3A, FNDC4, FOS, FOSB, FOSL1, FOXA2, FOXB1, FOXB2, FOXD1, FOXD2, FOXE1, FOXF1, FOXF2, FOXK1, FOXN2, FOXO1, FOXO4, FOXP4, FOXRED1, FRAT2, FRG1, FRMD8, FRRS1, FRS3, FSCN1,
FSTL5, FTO, FUBP3, FUCA2, FUS, FUT8, FUZ, FXR1, FZD1, FZD10, FZD7, FZD8, FZR1, G2E3, GAA, GABARAP, GABARAPL2, GABPA, GABRB3, GABRD, GAD1, GAD2, GADD45G, GADD45GIP1, GAK,
GAL3ST1, GAL3ST3, GALE, GALK2, GALM, GALNT10, GALNT16, GALNT2, GALNT9, GALNTL6, GALR1, GALR2, GAN, GAPDH, GAPDHS, GAPT, GARNL3, GARS1, GAS2L1, GAS5, GATA2, GATA4, GATA6, GATB, GBA1,
GBF1, GBX2, GCAT, GCC2, GCHFR, GCK, GCNT2, GCSH, GDAP1, GDAP1L1, GDF15, GDF5, GDF6, GDI1, GDPD2, GDPGP1, GEMIN6, GEMIN8, GET1, GFOD2, GGA2, GHSR, GID4, GIMAP5, GINS3,
GIPC1, GIPC2, GJA10, GJB5, GJD3, GJE1, GK5, GLE1, GLG1, GLI2, GLI3, GLO1, GLP1R, GLRA1, GLRA3, GLS, GLT8D1, GLTP, GMFG, GMIP, GNA11, GNAI2, GNAO1, GNAT2, GNAZ,
GNB5, GNE, GNG7, GNL1, GNL2, GNS, GOLGA2, GOLGA5, GOLGA7B, GOLGA8A, GOLGB1, GOLM2, GORASP2, GOT1, GOT1L1, GOT2, GPA33, GPAM, GPANK1, GPATCH2, GPATCH2L, GPATCH3, GPATCH4, GPC6, GPD1L,
GPKOW, GPR107, GPR139, GPR150, GPR158, GPR176, GPR180, GPR26, GPR37L1, GPR6, GPR84, GPS2, GPSM1, GPSM3, GPX1, GRAMD1A, GRAMD4, GRB10, GRIK3, GRIK5, GRIN2A, GRIN2D, GRIP1, GRK2, GRK4,
GRM3, GRN, GRXCR2, GSDMD, GSE1, GSG1, GSKIP, GSTA4, GSTM4, GSTO1, GSTT2, GSX1, GSX2, GTF2A2, GTF2B, GTF2E1, GTF2E2, GTF2F1, GTF2H1, GTF2H3, GTF2H4, GTF2H5, GTF3C2, GTF3C5, GTF3C6,
GTPBP2, GTPBP3, GTPBP6, GTSF1L, GUCA2B, GUCY1A2, GUCY2D, GUF1, GXYLT2, GYG1, GZF1, H1-0, H1-10, H1-2, H1-3, H1-4, H2AB1, H2BC9, H2BP2, H3-5, H3C1, H3C2, H4C14, H4C2, H4C3,
H4C4, H4C6, H6PD, HABP4, HACD2, HACL2, HADHA, HAGH, HAND2, HAPLN2, HAPLN4, HAPSTR1, HAS3, HASPIN, HAUS2, HCFC1R1, HCN1, HCN4, HCRT, HCRTR1, HDAC11, HDAC2, HDAC3, HDGF, HDGFL2,
HDHD3, HDHD5, HDIP1, HEATR1, HEATR3, HEATR5A, HELQ, HEMGN, HERC1, HERPUD1, HES2, HES3, HEXA, HEXD, HEY2, HFM1, HGS, HHAT, HIF1AN, HIGD1A, HIKESHI, HINT2, HINT3, HIRA, HIVEP2,
HIVEP3, HLA-A, HLA-E, HLF, HM13, HMGB2, HMGB4, HMGN1, HMGN2, HMOX1, HMOX2, HMX2, HMX3, HNF4A, HNRNPAB, HNRNPD, HNRNPF, HNRNPM, HOOK2, HOPX, HOXA1, HOXA3, HOXA5, HOXA6, HOXA7,
HOXB13, HOXB2, HOXB3, HOXB4, HOXB8, HOXC10, HOXC12, HOXC13, HOXC9, HOXD1, HOXD10, HOXD11, HOXD13, HOXD3, HOXD8, HP1BP3, HPCA, HPCAL4, HPF1, HPS4, HPS6, HPSE2, HPX, HRH2, HRH3,
HRK, HS3ST2, HS3ST3B1, HS3ST6, HS6ST1, HSBP1, HSD11B2, HSF1, HSF4, HSP90AA1, HSPA1L, HSPA5, HSPA9, HSPB8, HSPBAP1, HSPE1, HSPG2, HTR3A, HTR5A, HTR7, HUNK, HUS1B, HYDIN, IBA57, ICAM1,
ICMT, ID1, ID2, ID4, IDE, IER2, IER3IP1, IER5, IFI27L1, IFITM2, IFNAR2, IFNL2, IFT122, IFT20, IFT22, IFT27, IFT38, IFT43, IFT52, IFT54, IFT56, IFT57, IFT70A, IFT70B, IFT74,
IFT88, IGDCC3, IGF1R, IGFALS, IGFBP2, IGFBP5, IGFBP7, IGLL1, IGLON5, IGSF10, IGSF11, IGSF21, IGSF5, IGSF9, IHH, IL11, IL17B, IL1R2, IL25, IL40, IL5, ILDR2, ILF3, IMMT, IMP3,
IMPACT, INA, ING2, ING5, INHBB, INIP, INSIG1, INSIG2, INSL3, INSM1, INSM2, INSR, INSYN2A, INSYN2B, INTS13, INTS9, INTU, INVS, IPMK, IPO5, IQCF3, IQCK, IQGAP1, IQSEC3, IRAK1BP1,
IRAK3, IREB2, IRF2BPL, IRGQ, IRX2, IRX3, IRX5, IRX6, ISCU, ISL2, ISLR2, ISOC2, ITFG1, ITGA6, ITGAM, ITGB2, ITGB7, ITGB8, ITGBL1, ITPKA, ITPKB, ITPR1, ITPRIPL2, ITSN1, JADE2,
JAG2, JAK2, JAK3, JAKMIP1, JAM3, JMJD4, JMJD6, JMJD8, JOSD2, JPH3, JRK, JSRP1, JTB, JUNB, JUND, KANSL3, KAT14, KAT5, KAT8, KATNA1, KATNAL1, KATNIP, KAZN, KBTBD4, KCNA3,
KCNA6, KCNAB2, KCNC1, KCNC3, KCND3, KCNH2, KCNH3, KCNH6, KCNH7, KCNIP1, KCNIP2, KCNJ1, KCNJ15, KCNJ2, KCNJ6, KCNK12, KCNK6, KCNK9, KCNS2, KCNT1, KCTD1, KCTD13, KCTD15, KCTD5, KCTD9,
KDELR3, KDM4A, KDM4C, KDM5A, KDM5B, KDM8, KGD4, KHDC3L, KHDRBS1, KHNYN, KIAA0232, KIAA0319, KIAA0513, KIAA0753, KIAA0825, KIAA1549L, KIAA2013, KICS2, KIF11, KIF13A, KIF14, KIF15, KIF17, KIF1B, KIF20A,
KIF20B, KIF22, KIF26A, KIF2C, KIF3A, KIF3B, KIF5A, KIF5B, KIF6, KIF9, KIFC3, KIZ, KLB, KLC1, KLC2, KLF12, KLF13, KLF15, KLF16, KLF2, KLF3, KLF4, KLF7, KLHDC2, KLHDC4,
KLHDC7A, KLHDC8A, KLHL10, KLHL2, KLHL26, KLHL29, KLHL31, KLHL32, KLHL5, KLHL7, KMT2E, KMT5B, KPNB1, KPTN, KRABD3, KRAS, KRIT1, KRT14, KRT18, KRT86, KRTAP10-7, KSR2, KY, KYNU, L1CAM,
LAMB1, LAMC2, LAMP1, LAMTOR1, LANCL2, LAPTM4A, LARGE1, LARP6, LASP1, LBX1, LCLAT1, LCP2, LCTL, LDAH, LDHAL6B, LDLR, LDLRAP1, LEF1, LEFTY2, LEKR1, LEMD1, LEMD2, LENEP, LENG8, LETM2,
LETMD1, LFNG, LGALS3, LGR5, LHCGR, LHFPL4, LHFPL5, LHFPL7, LHPP, LHX2, LHX3, LHX5, LHX6, LIAS, LIAT1, LIFR, LIN28A, LINGO1, LINGO3, LINS1, LIPC, LIPT1, LIPT2, LMAN1L, LMLN,
LMNA, LMNB1, LMNB2, LMO1, LMO4, LMTK3, LMX1B, LOC100652824, LOC101928991, LOC152586, LOC728637, LONP2, LOXHD1, LOXL1, LOXL4, LPIN1, LPIN2, LPXN, LRFN2, LRG1, LRGUK, LRIF1, LRIG1, LRIT2, LRP11,
LRP3, LRP4, LRRC10B, LRRC14, LRRC20, LRRC25, LRRC27, LRRC38, LRRC40, LRRC47, LRRC4B, LRRC4C, LRRC56, LRRC61, LRRC74A, LRRC8A, LRRC9, LRRFIP2, LRRIQ1, LRRIQ4, LRRN2, LRSAM1, LRTM2, LRTOMT, LSM1,
LSM10, LSM2, LSM4, LSM5, LSS, LUC7L, LYAR, LYPD5, LYSMD1, LYSMD3, LYVE1, LZTFL1, LZTS1, LZTS2, MAB21L3, MAB21L4, MACF1, MACROD2, MACROH2A1, MAD1L1, MAD2L1BP, MAD2L2, MAFB, MAFF, MAFK,
MAGOH, MAJIN, MAK16, MALT1, MAN2A2, MAN2B1, MAN2B2, MAN2C1, MANBA, MANEAL, MANF, MAP10, MAP1A, MAP1B, MAP1LC3B, MAP1S, MAP2K1, MAP2K5, MAP2K6, MAP3K1, MAP3K11, MAP3K14, MAP3K7, MAP3K9, MAP4K3,
MAP4K4, MAP6, MAP7D1, MAP9, MAPK1, MAPK15, MAPK1IP1L, MAPK8, MAPK8IP1, MAPK8IP2, MAPKAPK3, MAPKAPK5, MAPKBP1, MAPRE2, MAPRE3, MARK3, MAST1, MAST3, MATCAP2, MATN1, MAU2, MAX, MB, MBD3L1, MBD4,
MBIP, MBLAC2, MBNL2, MBOAT2, MBTD1, MC3R, MCEE, MCF2L, MCL1, MCOLN1, MCRIP2, MCRS1, MCTS2, MCUR1, MDFI, MDGA1, MDM2, MDN1, MEA1, MEAK7, MECR, MED1, MED10, MED13L, MED20

Study: PMID:21632747
